# post-mRNA release spliceosomal complex

Organism: Aspergillus nidulans FGSC A4
Source: Gene Ontology annotations
Aspect: cellular component
Evidence codes: IBA biological aspect of ancestor; IEA electronic annotation

A spliceosomal complex that is formed following the release of the spliced product from the post-spliceosomal complex and contains the excised intron and three snRNPs, either U2 or U12, U5, and either U6 or U6atac.

Genes annotated directly: part of, IEA (15):
- ANIA_00133 (DEAH-box ATP-dependent RNA helicase PRP43)
- ANIA_01495 (putative small nuclear ribonucleoprotein SmG)
- ANIA_01802 (mRNA splicing protein SMD2)
- ANIA_02007 (putative small nuclear ribonucleoprotein SmD3)
- ANIA_05098 (U2 snRNP complex subunit CUS1)
- ANIA_06735 (mRNA splicing protein SME1)
- ANIA_06906 (E3 ubiquitin-protein ligase PRP19)
- ANIA_08038 (putative R3H domain protein)
- ANIA_09085 (WD40 repeat domain-containing protein)
- ANIA_10966 (small nuclear ribonucleoprotein F)
- cef1 (putative cell division control protein (Cdc5))
- cwc2 (protein cwc2)
- hsp60 (chaperone ATPase hsp60)
- lea1 (U2 snRNP complex subunit LEA1)
- slt11 (protein slt11)

Genes annotated directly: part of, IBA (5):
- syf1
- ANIA_10484 (Saf4/Yju2 family protein)
- clf1 (protein clf1)
- ANIA_01350 (CCDC12/cwf18 family protein)
- ANIA_10454 (telomere maintenance SDE2 family protein)

Genes annotated directly: part of, IBA; IEA (4):
ANIA_03937, isy1, ANIA_05535, syf2

Further genes annotated to more specific terms (2):
- ANIA_05578 (mRNA splicing protein SPP382)
- ANIA_10211 (uncharacterized protein)

Identifier: GO:0071014
Parent terms: is a spliceosomal complex
Child terms with annotated genes: U2-type post-mRNA release spliceosomal complex (3)
